Hunger and satiety
Homo sapiens, Harmonizome dataset WikiPathways Pathways 2024

disease cluster belonging to disease group metabolic (Genetic Association Database)

Link: https://www.wikipathways.org/pathways/WP5445.html
Set type: pathway
Association: protein-pathway associations from curated pathways
Measurement: association by literature curation

Genes (8):
- AGRP (agouti related neuropeptide)
- GCG (glucagon)
- GHRL (ghrelin and obestatin prepropeptide)
- LEP (leptin)
- MC4R (melanocortin 4 receptor)
- NPY (neuropeptide Y)
- POMC (proopiomelanocortin)
- PYY (peptide YY)
